Hepatic stellate cell, Liver
Mus musculus, CellMarker 2.0

Cell Ontology: CL:0000632
Papers: TGF-β1/p65/MAT2A pathway regulates liver fibrogenesis via intracellular SAM. EBioMedicine 2019 (PMID 30926424) | Efficacy of primary liver organoid culture from different stages of non-alcoholic steatohepatitis (NASH) mouse model. Biomaterials 2020 (PMID 32044522) | Transcriptional Dynamics of Hepatic Sinusoid-Associated Cells After Liver Injury. Hepatology (Baltimore, Md.) 2020 (PMID 32145072) | Dynamically remodeled hepatic extracellular matrix predicts prognosis of early-stage cirrhosis. Cell death & disease 2021 (PMID 33558482) | Perivenous Stellate Cells Are the Main Source of Myofibroblasts and Cancer-Associated Fibroblasts Formed After Chronic Liver Injuries. Hepatology (Baltimore, Md.) 2021 (PMID 33817801) | Spatial Transcriptomics to define transcriptional patterns of zonation and structural components in the mouse liver. Nature communications 2021 (PMID 34857782) | Dissecting the single-cell transcriptomeunderlying chronic liver injury. Molecular therapy. Nucleic acids 2021 (PMID 34900395)
Tissue: Liver
Condition: normal

Marker genes (16):
- Acta2 (actin alpha 2, smooth muscle, aorta): experiment (PMID 34900395)
- Bgn (biglycan): experiment (PMID 34900395)
- Col14a1 (collagen, type XIV, alpha 1): experiment (PMID 34900395)
- Col3a1 (collagen, type III, alpha 1): experiment (PMID 34900395)
- Dcn (decorin): experiment (PMID 34900395)
- Ecm1 (extracellular matrix protein 1): experiment (PMID 34900395)
- Lrat (lecithin-retinol acyltransferase (phosphatidylcholine-retinol-O-acyltransferase)): experiment (PMID 32145072, 33817801)
- Pdgfra (platelet derived growth factor receptor, alpha polypeptide): experiment (PMID 33817801)
- Pdgfrb (platelet derived growth factor receptor, beta polypeptide): experiment (PMID 33817801)
- PDGFRα: experiment (PMID 33558482)
- Reln (reelin): experiment (PMID 33817801, 34857782)
- Tcf21 (transcription factor 21): experiment (PMID 33817801)
- Tlcd4 (TLC domain containing 4): reported as Tmem56; experiment (PMID 34900395)
- Tpm2 (tropomyosin 2, beta): experiment (PMID 34900395)
- α-SMA: experiment (PMID 30926424)
- α-sma: experiment (PMID 32044522)
